Organism: Saccharomyces cerevisiae
Source: YeastEnrichr library PPI Hubs BioGRID 2018
Set type: interaction partners of the named gene

Genes (102):
- BCK1 (mitogen-activated protein kinase kinase kinase BCK1)
- BMS1 (GTPase BMS1)
- BRE5 (Bre5p)
- BUD21 (Bud21p)
- CBF5 (pseudouridine synthase CBF5)
- CIC1 (Cic1p)
- CMR1 (Cmr1p)
- DHH1 (DExD/H-box ATP-dependent RNA helicase DHH1)
- DIA2 (DNA-binding SCF ubiquitin ligase subunit DIA2)
- DIM1 (putative dimethyladenosine transferase)
- DPB2 (DNA polymerase epsilon noncatalytic subunit)
- EBP2 (Ebp2p)
- ELA1 (elongin A)
- ENP1 (snoRNA-binding rRNA-processing protein ENP1)
- EST1 (Est1p)
- FRK1 (protein kinase FRK1)
- GAR1 (H/ACA snoRNP pseudouridylase subunit GAR1)
- GSP1 (Ran GTPase GSP1)
- HHT1 (histone H3)
- HHT2 (histone H3)
- IPA1 (putative polyadenylation protein)
- ISW1 (chromatin-remodeling ATPase ISW1)
- KNS1 (serine/threonine protein kinase KNS1)
- KRE33 (ribosome biosynthesis protein KRE33)
- KRI1 (Kri1p)
- KRR1 (ribosome biosynthesis protein KRR1)
- LAS1 (rRNA-processing protein LAS1)
- LOC1 (Loc1p)
- LTV1 (ribosome biogenesis protein LTV1)
- MAG2 (RING-type E3 ubiquitin transferase MAG2)
- MAK21 (RNA-binding ribosome biosynthesis protein MAK21)
- MMS22 (Mms22p)
- NOB1 (rRNA-binding endoribonuclease)
- NOC4 (ribosome biosynthesis protein NOC4)
- NOP14 (snoRNA-binding rRNA-processing protein NOP14)
- NOP15 (rRNA-binding ribosome biosynthesis protein NOP15)
- NOP4 (mRNA-binding ribosome biosynthesis protein NOP4)
- NOP53 (Nop53p)
- NOP58 (RNA-processing protein NOP58)
- NOP6 (Nop6p)
- NOP9 (RNA-binding RNA processing protein NOP9)
- NSA2 (rRNA-processing protein NSA2)
- NSP1 (FG-nucleoporin NSP1)
- NUP100 (FG-nucleoporin NUP100)
- NUP116 (FG-nucleoporin NUP116)
- PAB1 (polyadenylate-binding protein)
- PAT1 (deadenylation-dependent mRNA-decapping factor PAT1)
- PNO1 (Pno1p)
- PRP2 (DEAH-box RNA-dependent ATPase PRP2)
- PRP22 (DEAH-box ATP-dependent RNA helicase PRP22)
- PRP43 (DEAH-box ATP-dependent RNA helicase PRP43)
- PSE1 (importin PSE1)
- PTK2 (protein kinase PTK2)
- PUF2 (Puf2p)
- PUF3 (mRNA-binding protein PUF3)
- PUF6 (Puf6p)
- PWP1 (rRNA-processing protein PWP1)
- PWP2 (snoRNA-binding rRNA-processing protein PWP2)
- RIO1 (protein kinase RIO1)
- RIO2 (protein kinase RIO2)
- RLP7 (Rlp7p)
- RNR2 (ribonucleotide-diphosphate reductase subunit RNR2)
- RPB3 (DNA-directed RNA polymerase II core subunit RPB3)
- RPC82 (DNA-directed RNA polymerase III subunit C82)
- RPF2 (rRNA-binding ribosome biosynthesis protein RPF2)
- RPL17A (60S ribosomal protein uL22 RPL17A)
- RPL1A (60S ribosomal protein uL1 RPL1A)
- RPL27A (60S ribosomal protein eL27 RPL27A)
- RPL28 (60S ribosomal protein uL15 RPL28)
- RPL3 (60S ribosomal protein uL3 RPL3)
- RPL5 (60S ribosomal protein uL18 RPL5)
- RPL7B (60S ribosomal protein uL30 RPL7B)
- RPS17A (40S ribosomal protein eS17 RPS17A)
- RPS1B (40S ribosomal protein eS1 RPS1B)
- RPS4A (40S ribosomal protein eS4 RPS4A)
- RPS8A (40S ribosomal protein eS8 RPS8A)
- RRP17 (rRNA-processing protein RRP17)
- RRP5 (Rrp5p)
- RVB1 (RuvB family ATP-dependent DNA helicase pontin)
- RVB2 (RuvB family ATP-dependent DNA helicase reptin)
- SAN1 (ubiquitin-protein ligase SAN1)
- SAP185 (Sap185p)
- SBP1 (Sbp1p)
- SLA1 (cytoskeletal protein-binding protein SLA1)
- SLX9 (Slx9p)
- SSA1 (Hsp70 family ATPase SSA1)
- SSA2 (Hsp70 family chaperone SSA2)
- SSB1 (Hsp70 family ATPase SSB1)
- SSE2 (adenyl-nucleotide exchange factor SSE2)
- TRM112 (RNA methylation protein TRM112)
- TSR1 (small subunit rRNA maturation protein TSR1)
- UBP3 (mRNA-binding ubiquitin-specific protease UBP3)
- ULP1 (SUMO protease ULP1)
- ULP2 (SUMO protease ULP2)
- UTP15 (snoRNA-binding rRNA-processing protein UTP15)
- UTP20 (Utp20p)
- UTP4 (small subunit rRNA maturation protein UTP4)
- UTP7 (Utp7p)
- UTP9 (Utp9p)
- VAM6 (Vam6p)
- YBT1 (bile acid-transporting ATPase YBT1)
- YPL216W (uncharacterized protein)

Gene set: RRP12
